barbed-end actin filament capping (GO:0051016)
Caenorhabditis elegans, WormEnrichr library Coexpression Predicted GO Biological Process 2018

Set type: genes predicted for the term from their co-expression with genes already linked to it

Genes (91):
- elt-3 (Transcription factor elt-3)
- hlb-1 (Liprin-beta homolog)
- unc-83 (KASH domain-containing protein;Nuclear migration protein unc-83)
- C56G2.4 (uncharacterized protein)
- tag-343 (RNA polymerase II-associated factor 1 homolog)
- uig-1 (PH domain-containing protein;Protein vav)
- gid-2 (RING-Gid-type domain-containing protein)
- pat-4 (Integrin-linked protein kinase homolog pat-4)
- ast-1 (Transcription factor ast-1)
- mps-2 (MiRP K channel accessory Subunit)
- tnt-3 (TropoNin T;Troponin T)
- egl-30 (Guanine nucleotide-binding protein subunit alpha)
- che-2 (WD_REPEATS_REGION domain-containing protein)
- frm-2 (Moesin/ezrin/radixin homolog 1)
- ldb-1 (LIM domain-binding protein 1;LIM interaction domain-containing protein)
- ceh-31 (Homeobox protein ceh-31)
- cpna-5 (Copine family protein 5)
- atgp-1 (Aamy domain-containing protein;alpha-glucosidase)
- sem-4 (Spalt-like protein sem-4)
- soc-2 (Leucine-rich repeat protein soc-2)
- his-71 (Histone H3.3 type 1)
- F43B10.1 (EF-hand domain-containing protein)
- acy-3 (adenylate cyclase)
- mdl-1 (Mad-like protein 1)
- rgl-1 (Ral guanine nucleotide dissociation stimulator-like 1)
- hlh-30 (Helix-loop-helix protein 30)
- tbx-2 (T-box protein 2)
- pfut-1 (GDP-fucose protein O-fucosyltransferase 1)
- F26E4.3 (putative peptidase C1-like protein F26E4.3)
- sup-12 (RRM domain-containing protein)
- nhx-5 (Sodium/hydrogen exchanger)
- lgc-27 (Neurotransmitter-gated ion-channel ligand-binding domain-containing protein)
- rrc-1 (GTPase-activating protein rrc-1)
- unc-112 (Protein unc-112)
- unc-36 (Voltage-dependent calcium channel unc-36)
- his-41 (putative histone H2B 3)
- egl-44 (TEA domain-containing protein;Transcription enhancer factor-like protein egl-44)
- arl-3 (ADP-ribosylation factor-like protein 3)
- frm-3 (FYVE, RhoGEF and PH domain-containing protein 6;Moesin/ezrin/radixin homolog 1)
- egl-13 (HMG box domain-containing protein;Transcription factor egl-13)
- exc-7 (RRM domain-containing protein)
- klc-2 (Kinesin light chain)
- snf-1 (Sodium: Neurotransmitter symporter Family)
- plx-2 (Plexin-2)
- egl-15 (Myoblast growth factor receptor egl-15;receptor protein-tyrosine kinase)
- bbs-2 (BBSome complex member bbs-2)
- shn-1 (Protein shank)
- nsy-4 (Clc-like protein)
- mig-10 (Abnormal cell migration protein 10)
- dep-1 (Receptor-type tyrosine-protein phosphatase dep-1)
- cka-2 (Choline kinase A2)
- ftt-2 (14-3-3 domain-containing protein;14-3-3-like protein 2)
- jph-1 (Junctophilin-1)
- kgb-1 (GLH-binding kinase 1)
- exc-5 (DH domain-containing protein)
- daf-19 (RFX-like transcription factor daf-19)
- mks-3 (Meckelin)
- blmp-1 (B lymphocyte-induced maturation protein 1 homolog)
- unc-96 (CRE-UNC-96 protein)
- vab-3 (Paired box protein 6 homolog)
- efn-2 (Ephrin RBD domain-containing protein)
- set-30 (MYND-type domain-containing protein)
- toca-1 (Transducer of Cdc42-dependent actin assembly protein 1 homolog)
- gpa-17 (G Protein, Alpha subunit)
- ceh-22 (Homeobox domain-containing protein;Homeobox protein ceh-22)
- asd-2 (K Homology domain-containing protein;RNA-binding protein asd-2)
- deb-1 (Vinculin)
- kin-29 (Serine/threonine-protein kinase kin-29)
- atf-4 (Transcription factor atf-4 homolog)
- kin-2 (cAMP-dependent protein kinase regulatory subunit)
- acy-1 (adenylate cyclase)
- unc-3 (Transcription factor unc-3)
- dyc-1 (Dystrophin-like protein 1)
- sfrp-1 (NTR domain-containing protein;Secreted frizzled-related protein 1;Secreted frizzled-related protein 5-like)
- mab-31 (Male abnormal protein mab-31)
- sad-1 (Serine/threonine kinase SAD-1)
- unc-98 (Zinc finger protein unc-98)
- iff-2 (Eukaryotic translation initiation factor 5A-2)
- jmjd-3.1 (JmjC domain-containing protein;Lysine-specific demethylase jmjd-3.1)
- ceh-6 (Homeobox protein ceh-6)
- unc-86 (Transcription factor unc-86)
- unc-97 (LIM domain-containing protein unc-97)
- peb-1 (FLYWCH-type zinc finger-containing protein peb-1)
- unc-14 (RUN domain-containing protein)
- unc-43 (Calcium/calmodulin-dependent protein kinase II association-domain domain-containing protein;Calcium/calmodulin-dependent protein kinase type II)
- atf-2 (Transcription factor atf-2)
- zag-1 (Zinc finger E-box-binding homeobox protein zag-1)
- unc-115 (Actin-binding lim zn-finger protein limatin involved in axon guidance)
- sdpn-1 (SH3 domain-containing protein)
- B0198.3 (Protein kinase domain-containing protein)
- pmk-3 (Mitogen-activated protein kinase pmk-3;mitogen-activated protein kinase)
